# CDP metabolic process

Organism: Nakaseomyces glabratus CBS 138
Source: Gene Ontology annotations
Aspect: biological process
Evidence codes: IEA electronic annotation

The chemical reactions and pathways involving CDP, cytidine (5'-)diphosphate.

Genes annotated directly (2):
- CAGL0D03432g: acts upstream of or within, IEA
- CAGL0J03146g: acts upstream of or within, IEA

Identifier: GO:0046704
Synonyms: CDP metabolism
Parent terms: is a pyrimidine ribonucleoside diphosphate metabolic process; is a pyrimidine ribonucleotide metabolic process
